microRNA set: MTG1
Species: Homo sapiens
Database: miEAA, miRTarBase mature

microRNAs (17):
hsa-miR-4323 hsa-miR-2276-5p hsa-miR-7111-3p hsa-miR-3667-3p hsa-miR-634 hsa-miR-4758-3p hsa-miR-484 hsa-miR-6892-3p hsa-miR-6868-3p hsa-miR-6734-3p hsa-miR-6780a-3p hsa-miR-615-3p hsa-miR-6881-3p hsa-miR-1224-3p hsa-miR-642a-5p hsa-miR-1236-3p hsa-miR-877-3p
